Organism: Homo sapiens
Source: DisGeNET, all sources
Class: Neoplastic Process

Score below 0.1, mostly text-mined (17):
TBX1, CTSK, GSK3B, LGALS3, LGALS9, LIF, LMX1A, PIK3CA, PIK3CB, PIK3CD, PIK3CG, SMARCB1, TGFA, VEGFA, SASH1, SAMD5, NPIPB15

Disease: Skull Base Chordoma
UMLS: C1335975
